# PSMB4

Organism: Homo sapiens
Source: Enrichr library huMAP
Set type: proteins that physically interact with the named protein or belong to its complex
Resource: http://proteincomplexes.org/

Genes (14):
PSMB3, PSMG2, PSME2, CEP120, PSMB9, AKIRIN2, CDK18, PSMA7, PSME4, PSMA8, PSMF1, PSME1, PSMB10, FBXO7
